Abnormal circulating glutamine concentration
Homo sapiens, Human Phenotype Ontology gene annotations

Any deviation from the normal concentration of glutamine in the blood circulation.

Identifier: HP:0010903
Synonyms: Abnormal glutamine level
Parent terms: is a Abnormal circulating glutamine family amino acid concentration
Child terms with annotated genes: Hyperglutaminemia (11); Hypoglutaminemia (1)

Genes with this phenotype in their diseases (2):
- SLC25A13 (solute carrier family 25 member 13): Neonatal intrahepatic cholestasis due to citrin deficiency (ORPHA:247598, frequent)
- TALDO1 (transaldolase 1): Transaldolase deficiency (ORPHA:101028, very frequent)

Further genes annotated to more specific terms (12):
LIPT1, CA5A, ASL, NAGS, GLS, GLUL, COX16, SLC7A7, PCK1, OTC, ASS1, PCK2
